microRNA set: CUAGUAG
Species: Homo sapiens
Database: miEAA, miRBase Seed family mature

microRNAs (1):
hsa-miR-325
